GO term: cell differentiation
Species: Sus scrofa
Database: Gene Ontology annotations
Description: The cellular developmental process in which a relatively unspecialized cell, e.g. embryonic or regenerative cell, acquires specialized structural and/or functional features that characterize a specific cell. Differentiation includes the processes involved in commitment of a cell to a specific fate and its subsequent development to the mature state.
Identifier: GO:0030154
Parent terms: is a cellular developmental process
Child terms with annotated genes: vasculogenesis (26); osteoblast differentiation (34); inner cell mass cell differentiation (1); trophectodermal cell differentiation (4); chondrocyte differentiation (26); hematopoietic progenitor cell differentiation (20); leukocyte differentiation (179); oocyte differentiation (21); glial cell differentiation (70); neuroblast differentiation (2); cell differentiation in spinal cord (8); cell differentiation in hindbrain (4); hypothalamus cell differentiation (7); neurogenesis (681); myeloid cell differentiation (128); neuron differentiation (542); epithelial cell differentiation (270); Leydig cell differentiation (1); cardiocyte differentiation (45); skeletal muscle cell differentiation (11); endodermal cell differentiation (29); myofibroblast differentiation (1); muscle cell differentiation (122); cell fate commitment (97); fat cell differentiation (44); myoblast differentiation (16); mesodermal cell differentiation (10); cell development (1033); spermatid differentiation (121); mesenchymal cell differentiation (72); stem cell differentiation (73); pigment cell differentiation (18); transdifferentiation (3); lung cell differentiation (2); chondroblast differentiation (2); cell differentiation involved in embryonic placenta development (4); chorionic trophoblast cell differentiation (3); cell differentiation involved in kidney development (25); renal filtration cell differentiation (11); G1 to G0 transition involved in cell differentiation (1); foam cell differentiation (3); pericyte cell differentiation (3)
Aspect: biological process
Further genes annotated only to more specific terms: 1514
Evidence codes: IBA biological aspect of ancestor; IEA electronic annotation; ISS sequence or structural similarity

Genes annotated directly (5):
- ETV6 (ETS variant transcription factor 6): involved in, IBA; IEA
- PTPN6 (protein tyrosine phosphatase non-receptor type 6): involved in, IBA; IEA
- RHOA (ras homolog family member A): involved in, ISS
- SMAD5 (SMAD family member 5): involved in, IBA; IEA
- SOX10 (SRY-box transcription factor 10): involved in, ISS

Genes annotated directly: involved in, IEA (65):
- GAS6 (growth arrest specific 6)
- SMURF1 (SMAD specific E3 ubiquitin protein ligase 1)
- CAND1 (cullin associated and neddylation dissociated 1)
- DDX41 (DEAD-box helicase 41)
- ACVR1C (activin A receptor type 1C)
- NDRG3 (NDRG family member 3)
- NOTCH4 (notch receptor 4)
- CD63 (CD63 molecule)
- TDRD5 (tudor domain containing 5)
- UHRF2 (ubiquitin like with PHD and ring finger domains 2)
- MEF2C (myocyte enhancer factor 2C)
- ADGRB3 (adhesion G protein-coupled receptor B3)
- CASP8 (caspase 8)
- A0A287AQQ3
- WNT7A (Wnt family member 7A)
- LIF (LIF interleukin 6 family cytokine)
- F11R (F11 receptor)
- LOC100513894
- RACGAP1 (Rac GTPase activating protein 1)
- SRRM4 (serine/arginine repetitive matrix 4)
- INSM1 (INSM transcriptional repressor 1)
- SPATA20 (spermatogenesis associated 20)
- CCHCR1 (coiled-coil alpha-helical rod protein 1)
- CDHR2 (cadherin related family member 2)
- OSR1 (odd-skipped related transcription factor 1)
- ISL1 (ISL LIM homeobox 1)
- AFDN (afadin, adherens junction formation factor)
- LAMB3 (laminin subunit beta 3)
- IL31RA (interleukin 31 receptor A)
- PTK2 (protein tyrosine kinase 2)
- GATA3 (GATA binding protein 3)
- INSM2 (INSM transcriptional repressor 2)
- MYH9 (myosin heavy chain 9)
- NDRG2 (NDRG family member 2)
- NOTCH1 (notch receptor 1)
- A0A8W4F7X1
- TGFBR2 (transforming growth factor beta receptor 2)
- WNT7B (Wnt family member 7B)
- DCHS2 (dachsous cadherin-related 2)
- PPDPF (pancreatic progenitor cell differentiation and proliferation factor)
- NOTCH2 (notch receptor 2)
- IL6 (interleukin 6)
- POU2F3 (POU class 2 homeobox 3)
- STRAP (serine/threonine kinase receptor associated protein)
- ROS1 (ROS proto-oncogene 1, receptor tyrosine kinase)
- SALL3 (spalt like transcription factor 3)
- HOPX (HOP homeobox)
- CD9 (CD9 molecule)
- DLG5 (discs large MAGUK scaffold protein 5)
- DLL1 (delta like canonical Notch ligand 1)
- ITGB8 (integrin subunit beta 8)
- UGCG (UDP-glucose ceramide glucosyltransferase)
- ITGA8 (integrin subunit alpha 8)
- COL6A1 (collagen type VI alpha 1 chain)
- LEF1 (lymphoid enhancer binding factor 1)
- HEMGN (hemogen)
- IFRD1 (interferon related developmental regulator 1)
- NOTCH3 (notch receptor 3)
- ACER1 (alkaline ceramidase 1)
- EID1 (EP300 interacting inhibitor of differentiation 1)
- OTUD5 (OTU deubiquitinase 5)
- JAG2 (jagged canonical Notch ligand 2)
- HSPG2 (heparan sulfate proteoglycan 2)
- GATA2 (GATA binding protein 2)
- ITGA3 (integrin subunit alpha 3)

Genes annotated directly: involved in, IBA (144):
NKX2-1 CFP NR2F1 FYN SPDEF ERG ELF3 ETV3 NANOG A0A287A1E6 NR1H4 RXRG BLK ETV7 NR1I2 HHEX FOXD4 SPIB LOC106504154 FOXD1 MXRA8 ACVRL1 FOXL3 NKX6-1 NKX2-3
FOXA2 NHSL3 EYA3 RXRA FOXE3 ELF2 HCK NKX3-2 GGNBP2 NKX1-1 CDX2 DLX1 JAK1 ETV2 NR1D2 DDX3X FOXL2 MEF2B FOXB2 ELF4 SRMS GABPA DDX4 TGFB1 CDX1
ETS2 JAK3 CDX4 FEV NR1D1 ILK CAV3 FSTL5 GSK3A FOXA3 DLX6 NKX2-5 CAV2 ELF1 FST SOHLH2 NKX6-3 EYA4 RB1 SMAD9 NR2C1 NKX2-8 NKX1-2 FOXQ1 FSTL1
NKX3-1 EYA2 SMAD7 ELK4 FSTL4 FOXI1 NKX2-6 THRB FGR ETV4 DLX5 PPARA FOXD3 FOXL1 FOXC1 FOXB1 SMAD4 NKX2-4 EHF BSX NR2E1 ETS1 FOXA1 EYA1 SRC
SMAD6 YES1 RXRB PPARD NHSL2 NKX2-2 HNF4A NHSL1 NR2F6 NODAL FOXD2 RARA CHRDL2 PTK6 VDR NR2F2 SRY FOXE1 ETV5 NR1I3 HNF4G SPINK5 FOXI2 FOXC2 DLX4
ETV1 TYK2 ERFL SMAD3 NHS NKX6-2 CHRDL1 NR1H2 FOXS1 THRA SOX7 CAV1 SPIC SPI1 FRK RBL1 RBL2 FOXI3 DLX2
